Gene set: Seckel syndrome
Species: Homo sapiens
Database: Enrichr library DisGeNET
Set type: genes associated with a disease
Resource: https://www.disgenet.org

Genes (35):
- TRAIP (TRAF interacting protein)
- CENPE (centromere protein E)
- MAPK1 (mitogen-activated protein kinase 1)
- DNMT1 (DNA methyltransferase 1)
- CD69 (CD69 molecule)
- RBBP8 (RB binding protein 8, endonuclease)
- LIG4 (DNA ligase 4)
- ROR2 (ROR family WNT receptor 2)
- POLDIP2 (DNA polymerase delta interacting protein 2)
- NR1H2 (nuclear receptor subfamily 1 group H member 2)
- ORC1 (origin recognition complex subunit 1)
- CHEK1 (checkpoint kinase 1)
- CEP63 (centrosomal protein 63)
- DNA2 (DNA replication helicase/nuclease 2)
- MAPK14 (mitogen-activated protein kinase 14)
- AHSA1 (activator of HSP90 ATPase activity 1)
- CEP152 (centrosomal protein 152)
- TUBGCP6 (tubulin gamma complex component 6)
- CRK (CRK proto-oncogene, adaptor protein)
- RNF19A (ring finger protein 19A, RBR E3 ubiquitin protein ligase)
- ATRIP (ATR interacting protein)
- GRAP2 (GRB2 related adaptor protein 2)
- ATR (ATR checkpoint kinase)
- BRCA1 (BRCA1 DNA repair associated)
- PLK4 (polo like kinase 4)
- H2AX (H2A.X variant histone)
- NIN (ninein)
- ATM (ATM serine/threonine kinase)
- RTTN (rotatin)
- MCPH1 (microcephalin 1)
- PRICKLE1 (prickle planar cell polarity protein 1)
- AIMP2 (aminoacyl tRNA synthetase complex interacting multifunctional protein 2)
- PCNT (pericentrin)
- CPAP (centrosome assembly and centriole elongation protein)
- WDR4 (WDR4 tRNA N7-guanosine methyltransferase non-catalytic subunit)
